MP_ABNORMAL_MAMMARY_GLAND_GROWTH_DURING_LACTATION
Mus musculus, MSigDB 2026.2.Mm, Mammalian Phenotype Ontology

anomaly in the final stage of mammary growth that occurs during the start of lactation

Exact source: MP:0006270

Members (25):
Stat5a, Rln1, Lbh, Ccnd1, Mrtfa, Skil, Erbb3, Cuzd1, Oas2, Oxt, Esr2, Dgat1, Slc30a2, Igfbp7, Crebrf, Neurl1a, Csf1, Mfge8, Mybl1, Plg, Bsx, Xdh, Slc30a4, Bhlha15, Agap2
